Organism: Homo sapiens
Source: DisGeNET, all sources
Class: Congenital Abnormality

Score 0.3 or more (1):
HNF1B

Score 0.1 to 0.3 (13):
RAI1, CFTR, FGFR2, PAH, POR, SLC35A2, ADGRG2, GLMN, PIGX, PIGV, PACS1, CEP19, FLCN

Score below 0.1, mostly text-mined (21):
- EYA1 (EYA transcriptional coactivator and phosphatase 1)
- PAX2 (paired box 2)
- AFP (alpha fetoprotein)
- DMD (dystrophin)
- FBN1 (fibrillin 1)
- HDGF (heparin binding growth factor)
- IRF6 (interferon regulatory factor 6)
- LHX1 (LIM homeobox 1)
- LRP4 (LDL receptor related protein 4)
- MIP (major intrinsic protein of lens fiber)
- PBX1 (PBX homeobox 1)
- POMC (proopiomelanocortin)
- SIX1 (SIX homeobox 1)
- SLIT3 (slit guidance ligand 3)
- TFAP2B (transcription factor AP-2 beta)
- TGFB1 (transforming growth factor beta 1)
- BEST1 (bestrophin 1)
- DLK1 (delta like non-canonical Notch ligand 1)
- SMARCAL1 (SNF2 related chromatin remodeling annealing helicase 1)
- DGCR8 (DGCR8 microprocessor complex subunit)
- GREB1L (GREB1 like retinoic acid receptor coactivator)

Disease: Abnormal renal morphology
UMLS: C4551596
